Organism: Candida albicans SC5314
Source: Gene Ontology annotations
Aspect: biological process
Evidence codes: IEA electronic annotation

Genes annotated directly (2):
- GAP2 (amino acid permease): acts upstream of or within, IEA
- GAP1 (Gap1p): acts upstream of or within, IEA

GO term: L-lysine import across plasma membrane
The directed movement of L-lysine from outside of a cell, across the plasma membrane and into the cytosol.
Identifier: GO:0097639
Synonyms: L-lysine import into cell
Parent terms: is a amino acid import across plasma membrane; is a L-lysine transmembrane transport
